# Squamous Cell Carcinoma

Organism: Homo sapiens
Source: miEAA, HMDD precursor

microRNAs (25):
hsa-let-7a-5p, hsa-mir-10b, hsa-mir-142, hsa-mir-149, hsa-mir-155, hsa-mir-181a-2, hsa-mir-184, hsa-mir-185, hsa-mir-192, hsa-mir-193a, hsa-mir-203a, hsa-mir-205, hsa-mir-21, hsa-mir-221, hsa-mir-222, hsa-mir-223, hsa-mir-297, hsa-mir-29a, hsa-mir-33a, hsa-mir-340, hsa-mir-363, hsa-mir-485, hsa-mir-494, hsa-mir-497, hsa-mir-92b
